Set: embryonic stem no feeder
Species: Mus musculus (genes given as human orthologs)
Database: Harmonizome dataset BioGPS Mouse Cell Type and Tissue Gene Expression Profiles
Set type: cell type or tissue
Association: gene-cell type or tissue associations by differential expression of gene across cell types and tissues
Measurement: gene expression by microarray

High expression (1599):
GABBR1, DND1, NID2, OR4D5, TEFM, GFER, NANOG, RPS20, KCTD20, ADNP2, NFATC2IP, EIF4E2, DBX1, XYLT1, SPTLC3, TTF2, SAYSD1, MKS1, PSRC1, MAST1, RNASEL, DGKK, DHX35, PNLDC1, RHO,
ADAT2, SHE, PRMT2IP, SLC30A8, PEX10, TNK1, KATNB1, BABAM2, WDR89, GOT1L1, RBM12, CARS1, TMCO6, CDK1, L2HGDH, AASDHPPT, ARHGAP19, NTHL1, JADE3, BMP10, GBP1, MOV10, TDH, KCND3, G2E3,
PIP4K2B, MKRN3, KMT5C, DHTKD1, ZNF799, POLR1B, PABPC4L, ZMYND8, NSUN6, TOP3B, CHCHD5, CENPC, ENOPH1, RHEBL1, BUB1, GTF3C4, SOX2, FGF17, EPB41L4A, FBXO38, PRELID2, BEX1, KNL1, MRE11, PRIMPOL,
ZNF416, PCMTD1, CAAP1, YES1, TIMMDC1, ZNF780A, DNM1L, PPIL4, USP9X, FRG1, CWC27, ABHD10, DMRT1, IARS2, ZCWPW1, CUL4B, SHQ1, PPAT, HIKESHI, MTG1, MND1, MAP4K3, ORC1, NUDCD2, RLF,
BAALC, AJUBA, SRFBP1, PCDHGA12, SETD6, PSTK, TERF1, OR6K2, BEX4, MAPK7, SLC71A1, PAICS, ESF1, CEP57, PARG, FCF1, VPS36, UBA2, SNRPA1, GTF2H2, EMC8, NOAZFP, CCNB2, L3MBTL2, KRAS,
HNRNPK, H2AX, UBR7, FCSK, SPNS1, MARS2, GABPA, RPAP1, RDH8, URI1, DDX10, PUS7, MSH2, SARNP, CTC1, UPP1, ZMYM1, LIN54, ALG13, RBM34, RLIM, INTS2, HAUS1, RAD1, RPLP0,
TGIF1, ARL5A, COPS2, MSH6, NODAL, PIAS2, DPPA5, ECT2, REST, ESRRB, C14orf93, GAB1, MIX23, NPFFR1, PNPT1, TSEN2, TAF2, PLEKHF2, KDM1A, RNASEH2B, AQR, CRIPTO, OARD1, OR1M1, GTF2E1,
RBIS, POLR2B, XRCC5, ZNF518A, ZC3HC1, NOL9, RPL7L1, POU5F1, SLC39A10, SEH1L, GUF1, EIF2S3, EIF1AX, RUVBL2, BEND4, HELB, PYCR2, POLI, NUP133, MRPL45, PLEKHA7, NUP85, FEM1B, UMPS, SMNDC1,
LEMD3, CIP2A, ZNF616, SUPT16H, OR8H2, DENND2C, LEFTY1, ADPRM, NOL11, FDXACB1, DLGAP5, DCPH1, PIMREG, SYCE1, SMPD4, XRCC1, ZFP42, PABIR2, HOXA1, ALKBH8, POLR3E, BRWD3, ZSCAN10, AARSD1, DNA2,
HSD17B14, CST9, PHC1, LOC728637, NSD1, TAF7, MAEL, SLC7A3, PAQR3, USP34, USP37, ZBTB3, NDUFAF6, MYCN, LRRC34, MKKS, BAMBI, CDYL2, PAIP1, TCF15, HMMR, PRC1, TET1, KAT2A, ADAMTS14,
DYRK3, FGF4, AARS2, MEAK7, ZNF35, KDM5B, ETV5, SP5, WRAP53, TCFL5, PLK1, DPPA4, ZWILCH, LEFTY2, KNSTRN, BRS3, ZNF184, ADAD2, DET1, CCDC61, MAP7D3, C18ORF21, NVL, HMGXB4, PIGL,
KBTBD13, ERAS, TXLNG, LRFN1, PCDHB12, COX6B2, ERI2, RBMX2, ZIC3, CENPP, NR0B1, GDF3, METTL8, LSM12, KCND1, XKR5, UTF1, FOXN4, OR51E2, PIM1, ZMYM4, TAF5L, DTWD1, BEGAIN, KIFC1,
ZNG1A, PPWD1, NPHS1, PASK, HIGD1C, KIF2C, CEP295, MRPS27, HAPLN3, BRIX1, CCDC77, PRX, U2SURP, DEPDC1, RECQL, CCDC83, RNF17, EPOP, TDP2, NDST4, SEC22A, PARP1, PRSS36, TICRR, JARID2,
DUS4L, RIF1, YDJC, STIL, PDK1, ZFAND1, NELFE, OIP5, USP10, ZDHHC12, MBTD1, TRNT1, PSMA8, CRADD, OR51T1, TRUB1, COX18, DHX16, NOM1, MTM1, GART, NIF3L1, RFC5, DBR1, NUP160,
CBX7, CHERP, NUP43, LIG3, CHEK2, UBXN7, APAF1, TCERG1, BBX, AGGF1, TFRC, RDM1, SHOC2, VBP1, SMTNL2, PRPF38A, MRPS2, AP1G1, SYNCRIP, PHRF1, RFC1, SIRT1, PARP2, DCDC2, GPN3,
U2AF1, WEE1, PRR3, SRBD1, LPAR4, RAD23B, ABCE1, RARS2, UCHL5, DNTTIP2, OR10H3, GET3, TERT, PSPC1, WDR74, EIF2A, DCAF1, HELLS, UTP14A, CENPT, HTT, CLP1, COMMD10, TOPBP1, HSD17B3,
ANP32A, HAT1, TXNRD1, DTYMK, IPO5, LIN9, TRMT10A, ENOX1, DDX21, WBP4, GPN1, GLP2R, SMARCA5, LSM3, IFTAP, MPLKIP, ZNF143, DCPS, TIMELESS, LMNB1, PIM2, OTUD4, GTPBP3, NSRP1, TRIP13,
MAP3K15, DDX46, UCK2, PSMD12, SYCP3, PGK1, DUS1L, GTPBP10, PWP1, MAGEB16, XPNPEP1, TTK, YTHDF1, CEP192, SENP3, RBM17, ERCC3, KDM4C, TJP2, IMPA2, KDM3A, GSC2, DNAAF2, GNL3, TMEM174,
GLO1, TUBGCP2, SACK1D, ARK2N, MRPL22, ATAD3A, GNL2, PSMG2, XRN2, NUDT21, MCM5, SLC9B1, C8orf76, DPY30, NCAPG, TTC13, SF3A1, GEMIN4, PELP1, OPA1, CTDSPL2, MBD4, POLR1C, LEO1, NPAT,
TRIM24, MTF2, JADE1, CDC5L, ANKRD37, KLK12, C8orf33, RNASEH2A, CDCA2, BCAS2, TMEM203, MKRN1, IGSF3, DHX9, UBE2C, NOC4L, IL17RD, SLC19A2, KIF11, XPO4, OGFOD1, DNMT3L, WDFY1, METTL5, MCM2,
EXOSC6, BBC3, PPP2R2D, OR11A1, ZSCAN12, FANCA, CDC25C, LRWD1, EXOSC5, DEPDC1B, KANK3, CDK7, TRIML1, FBXO15, GBX2, SKA3, MRGPRG, LSM6, RPAIN, RAD54B, NTF4, ODF2, SLC6A16, WDR46, SALL1,
AQP6, KLHL8, CERS3, EDA2R, GTSE1, RBMXL2, NEK2, EID2B, LMNB2, ZNF473, MCF2, ZFP64, ADGRF3, SHLD2, TFDP2, SLC28A1, GLMN, LAS1L, TMEM87A, STN1, MASTL, ZNF566, CENPI, RPP25, WDR86,
SPACA3, TBXT, AIRE, IL2RA, B3GNT7, DPPA2, BUB1B, BIRC7, STAG3, CHTF18, PAX7, MARCHF5, MREG, HROB, SOX15, TRH, NECAB1, MVD, CDK5RAP1, CCDC14, FPGS, UROC1, CAPRIN2, PIWIL2, CHLSN,
RBM45, GDF7, ABRAXAS1, RPN1, GFPT2, DDX31, TESK2, AGER, SETD4, TCL1A, ZNF267, SH3BP4, ACP6, CSTF3, C14orf39, GPATCH3, CNOT11, ACACA, MELK, LCA5, SLC22A14, NASP, RXYLT1, MIEF1, CHTF8,
ACTL6A, ENAH, HPSE2, GARIN5A, PSKH1, ZBTB25, GLDC, TARS2, PARPBP, LARS1, GABRE, PDCL3, NAA40, SLC38A4, CLNS1A, RIOX1, SNRPD1, CAP1, SUPV3L1, MSH3, IARS1, MRPS30, CACYBP, SLC2A3, ITPA,
R3HCC1, CDC73, MAP3K7, OR8A1, OR9A4, SRSF2, ZDHHC15, DCAF4, INCENP, HPRT1, DDIT4, SNRNP40, UTP6, SEC31B, RUVBL1, WDR4, WDR3, SRPRB, TTC4, NUDCD1, TMEM131, FTSJ3, FIGNL1, WDR59, NUBPL,
ATG101, CCT3, GIGYF2, KIF18A, POLD2, SDAD1, TTPA, MCM3, RND3, UBA6, ZNF451, PEAK1, TARBP2, RRN3, ANLN, RPL35A, SPRYD4, TFAM, SINHCAF, OAF, PNO1, WDR5, KDM2B, DTL, WBP11,
WASHC5, NUP37, HNRNPA1, NOL10, OR51B6, GTPBP4, KAT6B, REV1, RIOK2, ADRM1, TAMM41, TAF11, EIF3L, KAT7, MCM4, TSN, NSMCE4A, TOMM20, NIPSNAP1, GNPDA1, CASTOR1, STOML2, GTF2E2, SLC37A3, PSMA5,
HDHD5, ERH, GTF2H4, ARIH2, TLE4, PKP2, XPO7, PWWP2A, SAE1, PML, MYO10, CDC37, HEATR1, PCGF3, LDHAL6B, RANBP1, CCDC43, MCPH1, RAN, SLX1B, OR51F2, KNOP1, OR2A25, CBFA2T2, PPP1R8,
HDGFL2, MRPS9, TP53, NUDT2, ACTR6, FOXD3, MTA1, FMR1, EIF3G, ELK1, MRM2, PTTG1, SLC2A1, CPSF1, DHX30, KLHL22, OTX2, GCN1, BTF3, HERC4, SLC20A1, NANP, PRTG, RBPMS2, MUC6,
MCM3AP, CEP55, MIS18BP1, DNAJC21, RPS19BP1, NUP188, POLD1, DLG1, CPSF4, POP1, RAD21, RPA1, MSANTD3, BCLAF1, WDR53, TRIP6, MRPL43, STIP1, RITA1, RAD51, TAF4B, SETX, KLHL12, ANKRD49, GPHA2,
IPO8, NLE1, DHX38, MTMR7, EED, WDHD1, TCAM1P, FGD1, TRIM28, PKN3, TAF5, SAP30, RNF2, ELP3, MORC2, HSPA14, UTP15, GLUD1, ARNT, ATF7IP2, RAD51AP1, PLK4, FGF8, PRPS1, RPF1,
OOEP, PROK2, FOXH1, JMJD1C, MADCAM1, ORC5, NUP58, INTU, GJC1, KIF20B, CKAP2, UBE2E1, CAD, BCLAF3, NCAPD3, HYPK, WDR31, GCFC2, CCNB1, BRCA2, HEATR3, SKIL, CDYL, COIL, MINAR1,
DTWD2, CCDC59, RASGRP4, BMP8B, SGO2, PKLR, N4BP3, PATL2, MRPS5, GTF2H3, MTX1, CDCA5, TEX11, PRR23A, PRAMEF12, CPSF4L, TULP2, CEP78, CHRM5, CECR2, METTL2A, PADI3, PMS2, GTSF1L, EN2,
TCEAL7, PIPOX, RNF138, BMP4, TFR2, PLK3, SGO1, KHDC3L, UBE2T, ZNF239, BCL7C, SPRY4, NOXO1, DCBLD1, H2AC6, PALB2, MYBL2, PLAUR, MIER2, CLDN4, CLDN6, CALCR, ORC2, RECQL5, BCDIN3D,
GPSM2, FBXL20, ARMH3, MSTO1, SMARCAD1, ENKD1, TRIM27, LRCH3, GLI1, BLM, FOXB2, GINS1, ZIC5, BBS10, TEX14, NME4, PSMA3, DDX4, RAD18, ABHD14A, F2RL1, DHRS13, GLI2, TRAIP, ZSWIM1,
DENR, RBM48, RPS23, MAK16, OR2A5, RYBP, UTS2R, CTBP2, LIPC, DCTPP1, KNTC1, AHCTF1, MLH1, AGRN, ZNF462, DSE, DBF4, METTL18, POU3F1, WDR43, ZNF518B, APEX1, PDCD2, RFC3, PMAIP1,
MORC3, DYNC2I2, CEP43, GRPEL2, TRIM6, NUCKS1, PTCRA, S100PBP, PPP2R2A, SF3B3, NXT1, EXOSC3, EEF1G, INTS4, PDCD7, GGA2, CKS1B, CASP3, FOXRED1, UNG, CDCA7, PYGO2, KTN1, KARS1, NPM1,
PSMG1, NUP93, RAD17, NXPH2, CTR9, THOC6, ZNF317, ABHD13, PCBP1, ASAP3, KLC2, PRMT1, RACK1, PADI6, DARS1, EIPR1, F11, EIF2B5, PRPF40A, PDCD6, DDX20, OFD1, HDAC6, EFL1, CCNE1,
POLA1, TPX2, SOCS3, DVL2, PAK4, TAF1D, EEF1E1, RRP15, POLR3B, CHAMP1, PUS10, MTHFD1, SSTR3, TNFSF9, USP28, SF3B4, MAGOH, MED4, SMC2, MTR, RNPS1, TUBG1, ITGA11, NOP9, PIF1,
CUL7, SP1, NFYB, TCF3, MMP17, NAMPT, LDLRAD3, HSP90AA1, XRCC6, TEAD2, MANBA, RMP64, EPHA2, SPIDR, DDX51, POLR3G, CHD4, RPTOR, TUBGCP5, RPL4, TTC24, ZFP57, DDX41, NCBP3, SERBP1,
GRB7, RAE1, CDT1, BRCA1, SNRPD3, CSE1L, NIT2, CMSS1, FSAF1, WDR45B, ECD, PAOX, ZNF322, FAM162A, RBM8A, ODC1, CALCOCO2, LYAR, ZNF280C, CHD1, PMCH, RPS28, EIF4B, CRB3, POLE,
EIF4A3, DNMT3B, NOC3L, VPS35, AAAS, SLC25A26, ACAD9, RADIL, POLR2C, MED30, TSEN54, LAP3, PLA2G6, LZIC, TASP1, CEBPZ, AKAP19, PIGO, YIPF4, GSTCD, TRAPPC11, RBPJ, ZCCHC10, GTF2H1, POLR2E,
UGGT1, MTPAP, FANCD2, URB1, GINS4, SCAF11, FXR1, PIK3R4, ETF1, C9orf40, KATNBL1, TONSL, ZNHIT3, SS18, DMAP1, HNRNPAB, MMACHC, ZNF511, TBC1D13, UCHL3, GFM2, QTRT1, SBNO1, KAT8, SUV39H2,
ICE2, GEMIN6, FASTKD3, PIGA, PSAT1, C4orf36, ADI1, IGFBP2, ESPL1, TJP1, UBA3, RECQL4, ZNF106, SLC29A1, BICRA, KPNA2, TTC39B, HYLS1, THUMPD3, TNPO3, PPIE, API5, SHCBP1, ERO1A, MSC,
MCHR1, HMCES, DDIAS, LCN6, GULOP, OR2C1, QPRT, LAG3, POU4F3, SPDL1, RRP9, AARD, PPP1R14D, ALKBH2, PHLDA2, CUEDC2, LOC102723903, EFHC2, DAZL, SPG11, CHAF1B, PLA2G1B, ICAM4, TEDC2, PITX2,
DCP1A, TDRD1, HASPIN, TFB1M, FREM2, RSPO4, H1-10, MEP1B, NKX3-1, LOC101929327, DDX19B, CCDC169-SOHLH2, PPM1J, TEDC1, SYT14, ATP4A, CDC20, ZNF280B, NR5A2, ITGA3, ZRANB3, DCBLD2, ABHD1, ZBTB8A, TTC27,
ADK, RBM26, ZNF346, ESX1, NELFCD, MVK, RNASEH1, HAUS4, ZNF22, TRIM52, UBR1, TP53INP1, USP1, POLK, N4BP2, METTL4, ZNF710, MCM10, EHMT1, OTOG, GFI1B, NHP2, RFC4, RPS24, AURKB,
ADH5, DHX15, OR52W1, KLHDC4, DCAF13, SUZ12, ATP13A1, DDX28, EPHA6, RTRAF, EIF3E, TULP3, IFT52, MBTPS2, AQP2, CCDC40, TAMALIN, RGR, DMBX1, NOB1, NUP88, TIGAR, CWF19L2, RRP1B, THOC5,
SLC25A13, ISG20L2, BCKDHB, ADPRS, PPID, OR5V1, SNRNP48, EIF4E, TLX2, KIF4A, CENPQ, WDR12, TOMM40, PRMT9, PRPF3, HOXA9, METTL27, SPAG5, SNTB2, ANAPC10, POC1A, PAPOLG, MPHOSPH10, PROSER1, PTCD3,
PTK7, DSCC1, BCCIP, OXT, TTC21B, MDK, PUM1, RACGAP1, KPNA3, UBR3, INTS11, CRY1, LARP7, HEMK1, CNOT9, PSMD14, ZNF292, HAUS2, EIF2AK4, TM4SF5, NCAPH, ZNF3, RCC1, CHCHD4, RPL14,
SMARCC1, HUNK, KIAA1328, MRPL42, EIF3J, TMEM51, GCDH, NR2E3, MTMR14, HDGF, LIN7C, BAX, TOP2A, FAM110D, RABL3, CDKN1B, KANSL2, ZNF383, COMMD5, CCT2, POLE2, TMEM230, SLC10A7, MYBBP1A, CDIN1,
PARN, LIG1, ZSWIM7, PLPPR1, OR8D2, TAF9, TAF6, LY75, TRIM33, GTF2A1L, BLOC1S2, TAFA3, HNRNPUL2, FAF1, CEP70, RGS3, RBM19, DAZAP1, MCAT, CASP8AP2, PSMA4, C2CD2, PAXIP1, PHF20, CPA4,
PPP4R1, E2F4, CUL2, MTERF1, FHIP1B, PATZ1, CCDC112, KCTD6, HSP90AB1, CELF1, HNRNPLL, SYCE2, UTP4, AVPI1, ZNF296, TRIM13, ROS1, AFG2A, FGF5, MED7, GRWD1, CENPH, NIFK, RNPC3, NACA,
FNTA, POU2F1, RAB1A, SP2, RBBP7, PRKRIP1, HOOK2, NECTIN2, NUP210L, SLC9B2, GMNN, MRPL44, TATDN2, USP48, PWP2, GMPS, RBM27, NCAPD2, MEI1, RIOK1, ISYNA1, TWNK, ZNHIT6, FLYWCH2, NAT10,
ACOD1, ZBTB44, CKAP2L, CAPRIN1, COL18A1, NABP2, PPP1CC, PRPF6, ADO, CHCT1, XPO5, RFWD3, AIMP1, THAP11, ADCY1, WDR33, AP4B1, FKBP3, NUP107, VWDE, TBP, DGCR8, STRA8, PSMD5, CHAT,
FBXL14, POLR1H, TEAD4, PSMB6, TRIM59, CNOT8, SNAPC4, KIF15, NUP50, FBH1, DIAPH3, DNAJC24, SNRNP25, LLGL1, TFCP2L1, TWF1, PSMD2, FAM228B, YTHDF2, POLR2H, PFDN4, SMAD7, RPAP3, SLC68A1, BMP5,
TTLL4, SEMA3E, CTH, PRIM2, RPRD1B, PCBP2, POMT1, BAG4, MORF4L2, TADA2A, PLCG1, PGAM1, CCDC120, CACNG6, SMYD4, LIN28A, SH3RF3, BIVM, WDR35, PIGC, OSBPL11, KRTAP26-1, RAD51C, FOLR1, WDR91,
LRP2, HGH1, CDHR5, THADA, FEZF1, SLC5A5, ERCC6L, IGF2BP1, TRIM71, PLA2G10, GPA33, STEAP1, EPHX3, TBX19, RCL1, AWAT2, LRR1, TAF8, OOSP1, LAMA1, GNB1L, GPATCH4, RAVER2, CORO1C, REG1B,
FAM124B, CFAP44, TMEM170A, ZC3H12C, C1orf174, ALG10, EGLN3, NUDT1, CTNNA3, CDKAL1, PCID2, MRPL40, CCDC160, CCDC116, CCDC127, MED26, ARHGAP5, RPF2, MTCL1, FBXO30, CACUL1, BRD8, TYW5, NUP62, AGFG1,
IP6K3, RCOR2, MRPL46, MEN1, ZBTB32, PAK1IP1, HDAC1, KRT24, TENT4B, PLRG1, DDAH2, TFAP4, IL17B, TMEM47, KIF23, TSR1, CHD9, LRRC42, CDC6, CD276, SIAH1, PSMB4, LSM7, TXNL1, ATRIP,
GSTA4, C7, PRPSAP2, G3BP2, PSMC6, MIF, WDR36, NGRN, ETV2, ACAT2, EEF1B2, EIF4A1, FAM185A, BCAT1, MBIP, LLGL2, ZNF878, THUMPD1, RPL37, INTS1, ERCC6L2, DDX42, BRD7, CLEC3A, KCNE1,
SWT1, PITPNM3, RPS6KA6, SNRPA, FIZ1, CLIP4, MCM7, NRG4, PKD1L2, ACOT9, TNF, PHAF1, ZBTB26, SLC20A2, NFU1, SLC38A8, SHC1, ZBED3, GPC4, SIX4, CARNMT1, SOCS1, THOP1, PPP6R3, CDK4,
E2F3, SLC7A7, DHX33, AHCY, PSME3IP1, CTNNB1, SETMAR, TIMM23, SPC25, PIGF, ABCC4, BYSL, XPOT, DNAJB6, ZMAT3, LRIT3, CFL1, EFTUD2, AMHR2, QTRT2, PPIL1, MYG1, LSM4, HAUS7

Low expression (38):
CCDC78, ZFP3, UNC80, OR4K5, SPAG7, CIMAP3, LETM1, EIF4EBP1, VGLL1, DRD5, SYT15, TDRD3, MEOX1, ADCY8, CFAP126, C1QTNF5, KMT2D, JCHAIN, PROM2, MRPL30, PTX4, ST6GALNAC2, ADH1C, ADAMTS20, ATP6V1E1,
ZBTB7C, XRN1, GATA1, MID1, MCFD2, LRRTM1, KRT76, KBTBD3, ITGA10, UFM1, CDH3, SLC41A2, PLPP7
